# Abnormal Digit Morphology MP:0002110

Organism: Mus musculus
Source: Enrichr library MGI Mammalian Phenotype Level 4 2024
Set type: genes associated with a phenotype
Resource: http://www.informatics.jax.org/

Genes (117):
Ajuba Alg2 Ank Apaf1 Apobec1 Arsb Ascl5 Asphd1 Atp1a1 Bmp7 Bmpr1b Btbd7 Cast Ccr3 Cct5 Cd38 Cdo1 Chuk Cibar1 Cimap1b Clec16a Cnpy4 Col1a1 Col7a1 Cs
Cst6 Cyp51 Dlx5 Dlx6 Dnajb12 Dnase1l2 Dusp18 En1 Evx2 Fbn2 Fgf20 Fgfr1 Fgr Flt3 Fmn1 Fras1 Frem1 Frem2 Fstl1 Galk2 Gas1 Gdf5 Gdf6 Gja1 Gli3
Grem1 Hoxa13 Hoxd12 Hoxd13 Hunk Ids Idua Ift140 Ift172 Ihh Irf6 Itgb6 Kcnj2 Krt26 Lama5 Lbr Lgi4 Lrig3 Lrp4 Lrp6 Marveld3 Myo10 Ncoa6 Ndufs7 Ngfr
Npr3 Nsdhl Nt5dc2 Ntrk1 Nubp1 Nxn Pank2 Pglyrp4 Pias2 Pitx1 Porcn Prickle1 Proser2 Psen2 Psmb11 Ptchd4 Rabl2 Reck Ror2 Rpl24 Rpl38 Rspo2 Rxra Sall4 Scel
Scube3 Sgip1 Smoc1 Spry4 Sult2a1 Tbx3 Tbx5 Tcof1 Thoc1 Trip13 Tulp3 Twist1 Tyro3 Wnt7a Zbtb16 Zc3h8 Zfp474
